# gga-miR-6626-5p

Organism: Gallus gallus
Source: miRDB v6.0
Method: targets predicted by MirTarget, scored from 50 to 100; a score above 80 is most likely real

Predicted targets, score 80 to 90 (61):
- CAMK2A (calcium/calmodulin dependent protein kinase II alpha)
- CBP8O2A (corneous beta protein family 8 subfamily O member 2A)
- CCDC42 (coiled-coil domain containing 42)
- CCNYL1 (cyclin Y like 1)
- CHDH (choline dehydrogenase)
- CHST1 (carbohydrate sulfotransferase 1)
- CLNK (cytokine dependent hematopoietic cell linker)
- COX4I1 (cytochrome c oxidase subunit 4I1)
- DCTD (dCMP deaminase)
- DESI2 (desumoylating isopeptidase 2)
- DHRS12 (dehydrogenase/reductase 12)
- DNAJC25 (DnaJ heat shock protein family (Hsp40) member C25)
- ECE1 (endothelin converting enzyme 1)
- EMC1 (ER membrane protein complex subunit 1)
- EPHB2 (EPH receptor B2)
- EYA3 (EYA transcriptional coactivator and phosphatase 3)
- FAM219A (family with sequence similarity 219 member A)
- FBXL3 (F-box and leucine rich repeat protein 3)
- GAL (galanin and GMAP prepropeptide)
- GBGT1 (globoside alpha-1,3-N-acetylgalactosaminyltransferase 1)
- GNAO1 (G protein subunit alpha o1)
- GOLGA4 (golgin A4)
- HPS6 (HPS6, biogenesis of lysosomal organelles complex 2 subunit 3)
- HSPA13 (heat shock protein family A (Hsp70) member 13)
- IL1RAP (interleukin 1 receptor accessory protein)
- KBTBD11 (kelch repeat and BTB domain containing 11)
- KCNC2 (potassium voltage-gated channel subfamily C member 2)
- KIAA1549 (KIAA1549)
- KLHL9 (kelch like family member 9)
- LBH (LBH regulator of WNT signaling pathway)
- LIPA (lipase A, lysosomal acid type)
- LOC101749641 (uncharacterized LOC101749641)
- LRRN4 (leucine rich repeat neuronal 4)
- MCC (mutated in colorectal cancers)
- MFAP5 (microfibrillar associated protein 5)
- MIEF1 (mitochondrial elongation factor 1)
- MTA1 (metastasis associated 1)
- MTMR2 (myotubularin related protein 2)
- MTMR3 (myotubularin related protein 3)
- NOTCH2 (notch 2)
- NR5A1 (nuclear receptor subfamily 5 group A member 1)
- ONECUT2 (one cut homeobox 2)
- PLEKHA1 (pleckstrin homology domain containing A1)
- PLEKHD1 (pleckstrin homology and coiled-coil domain containing D1)
- PPIL4 (peptidylprolyl isomerase like 4)
- RAB28 (RAB28, member RAS oncogene family)
- REEP2 (receptor accessory protein 2)
- RGS9 (regulator of G-protein signaling 9)
- SHC2 (SHC (Src homology 2 domain containing) transforming protein 2)
- SIRT4 (sirtuin 4)
- SLC2A9 (solute carrier family 2 member 9)
- SLC39A6 (solute carrier family 39 member 6)
- SOGA1 (suppressor of glucose, autophagy associated 1)
- SPAG6 (sperm associated antigen 6)
- SULT (sulfotransferase)
- SYT6 (synaptotagmin 6)
- TCF12 (transcription factor 12)
- TTBK2 (tau tubulin kinase 2)
- VPS29L (VPS29 retromer complex component like)
- WFDC1 (WAP four-disulfide core domain 1)
- ZNF746 (zinc finger protein 746)

Predicted targets, score 90 to 100 (33):
- ARHGEF6 (Rac/Cdc42 guanine nucleotide exchange factor 6)
- ELFN2 (extracellular leucine rich repeat and fibronectin type III domain containing 2)
- ERCC6 (ERCC excision repair 6, chromatin remodeling factor)
- FOXK1 (forkhead box K1)
- FUT11 (fucosyltransferase 11)
- GPRC6A (G protein-coupled receptor class C group 6 member A)
- HDAC4 (histone deacetylase 4)
- HEPH (hephaestin)
- IQCD (IQ motif containing D)
- LSAMP (limbic system-associated membrane protein)
- LTK (leukocyte receptor tyrosine kinase)
- MAP7 (microtubule associated protein 7)
- MTSS1L (MTSS1L, I-BAR domain containing)
- NMNAT2 (nicotinamide nucleotide adenylyltransferase 2)
- NTRK2 (neurotrophic receptor tyrosine kinase 2)
- NUCB2 (nucleobindin 2)
- PCDH10 (protocadherin 10)
- POLR2C (RNA polymerase II subunit C)
- PPM1L (protein phosphatase, Mg2+/Mn2+ dependent 1L)
- PPP1R36 (protein phosphatase 1 regulatory subunit 36)
- PRKAG3 (protein kinase AMP-activated non-catalytic subunit gamma 3)
- PTPN11 (protein tyrosine phosphatase non-receptor type 11)
- RAF1 (Raf-1 proto-oncogene, serine/threonine kinase)
- RERE (arginine-glutamic acid dipeptide repeats)
- SAMD12 (sterile alpha motif domain containing 12)
- SET (SET nuclear proto-oncogene)
- SGMS1 (sphingomyelin synthase 1)
- SORBS1 (sorbin and SH3 domain containing 1)
- TPD52L1 (tumor protein D52-like 1)
- TSPAN17 (tetraspanin 17)
- VWF (von Willebrand factor)
- WDR72 (WD repeat domain 72)
- XKR6 (XK related 6)

Transcript models since retired from RefSeq, score 80 or more (95):
- XM_015288510
- XM_015288518
- XM_015299188
- XM_416971
- XM_004937703
- XM_015288494
- XM_415281
- XM_015297142
- XM_015288476
- XM_004937706
- XM_015288509
- XM_015279334
- XM_015288481
- XM_015299187
- XM_015284104
- XM_015288673
- XM_015283054
- XM_015288472
- XM_015278760
- XM_015288480
- XM_015275213
- XM_015302612
- XM_015279211
- XM_015288471
- XM_015288520
- XM_015288492
- XM_015276233
- XM_015288485
- XM_015300048
- XM_015289359
- XM_015289797
- XM_015288662
- XM_015283950
- XM_015299190
- XM_015283076
- XM_015299194
- XM_015292825
- XM_015288511
- XM_015288497
- XM_421585
- XM_015299196
- XM_015288478
- XM_015288498
- XM_015288515
- XM_015280251
- XM_015299203
- XM_015283017
- XM_015288499
- XM_015288470
- XM_015299764
- XM_015288338
- XM_015288487
- XM_015293720
- XM_015288493
- XM_015283741
- XM_004938101
- XM_015276235
- XM_015288488
- XM_015288333
- XM_015288495
- XM_015288500
- XM_015280252
- XM_015283742
- XM_015288482
- XM_015285367
- XM_015288486
- XM_015288489
- XM_015288343
- XM_015300047
- XM_015299191
- XM_015293014
- NM_206993
- XM_015288490
- XM_015288514
- XM_015288496
- XM_417506
- XM_015299189
- XM_015289820
- XM_015294827
- XM_015284514
- XM_015279212
- XM_015288475
- XM_015288477
- XM_015283951
- XM_015288484
- XM_015288491
- XM_004934926
- XM_015288508
- XM_015279208
- XM_015288473
- XM_004949276
- XM_015280621
- XM_015288504
- XM_015299195
- XM_015288661
